von Willebrand's disease 1
Homo sapiens, Alliance of Genome Resources disease annotations

A von Willebrand's disease characterized by quantitative partial deficiency of circulating VWF that has material basis in heterozygous mutation in the VWF gene on chromosome 12p13.

Identifier: DOID:0060573
Synonyms: von Willebrand disease I; von Willebrand disease type 1; von Willebrand disease type I; VWD1; VWD, TYPE 1
Parent terms: is a von Willebrand's disease
Evidence codes: IAGP association of genotype and phenotype; IDA direct assay; IEP expression pattern

Associated genes (4):
- ITGA2 (integrin subunit alpha 2): implicated, IAGP PMID:15226188
- ITGA2B (integrin subunit alpha 2b): implicated, IAGP PMID:15226188
- PLAT (plasminogen activator, tissue type): implicated, IDA PMID:1419807
- VWF (von Willebrand factor): marker, IEP PMID:15226188 | implicated, IAGP PMID:8839833; IAGP

Shown not to apply (1):
- ITGA2 : not implicated, IAGP PMID:14652648
